# Bisindolylmaleimide IV

Organism: Homo sapiens
Source: DSigDB
Evidence: kinase inhibitor profiling, RBC panel

Targets (1):
- RPS6KA2 (ribosomal protein S6 kinase A2): 11.55% of control activity at 0.5uM
